# Neuromuscular junction cell, Muscle

Organism: Mus musculus
Source: CellMarker 2.0
Tissue: Muscle
Condition: normal

Marker genes (8):
- Ablim2 (actin-binding LIM protein 2): experiment (PMID 33311457)
- Ache (acetylcholinesterase): experiment (PMID 33311457)
- Chrna1 (cholinergic receptor nicotinic alpha 1 subunit): experiment (PMID 33311457)
- Chrne (cholinergic receptor, nicotinic, epsilon polypeptide): experiment (PMID 33311457)
- Phldb2 (pleckstrin homology like domain, family B, member 2): experiment (PMID 33311457)
- Prkar1a (protein kinase, cAMP dependent regulatory, type I, alpha): experiment (PMID 33311457)
- Ufsp1 (UFM1-specific peptidase 1): experiment (PMID 33311457)
- Vav3 (vav guanine nucleotide exchange factor 3): experiment (PMID 33311457)

Papers: Single-nucleus transcriptomics reveals functional compartmentalization in syncytial skeletal muscle cells. Nature communications 2020 (PMID 33311457)
